endothelial cell morphogenesis
Homo sapiens, Harmonizome dataset GO Biological Process Annotations 2015

The change in form (cell shape and size) that occurs during the differentiation of an endothelial cell. (Gene Ontology, GO_0001886)

Link: http://amigo.geneontology.org/amigo/term/GO:0001886
Set type: biological process

Genes (12):
ARHGEF26, CLIC4, CNMD, COL18A1, HEG1, HOXA13, ID1, MET, NOTCH4, PLOD3, STC1, TNMD
